L-phenylalanine biosynthetic process
Candida albicans SC5314, Gene Ontology annotations

The chemical reactions and pathways resulting in the formation of L-phenylalanine, the L-enantiomer of 2-amino-3-phenylpropanoic acid, i.e. (2S)-2-amino-3-phenylpropanoic acid.

Identifier: GO:0009094
Synonyms: L-phenylalanine anabolism; L-phenylalanine biosynthesis; L-phenylalanine formation; L-phenylalanine synthesis
Parent terms: is a aromatic amino acid biosynthetic process; is a erythrose 4-phosphate/phosphoenolpyruvate family amino acid biosynthetic process
Aspect: biological process
Evidence codes: IBA biological aspect of ancestor

Genes annotated directly (1):
- PHA2 (prephenate dehydratase): involved in, IBA
